# hereditary multiple exostoses

Organism: Xenopus tropicalis
Source: Alliance of Genome Resources disease annotations
Evidence codes: IEA electronic annotation

An exostosis that has material basis in a mutation on the genes EXT1, EXT2 and EXT3 which results in multiple bony spurs throughout a child's growth.

Associated genes (3):
- extl3 (exostosin like glycosyltransferase 3): implicated via orthology, IEA based on rib-2 (Cel)
- ext1 (exostosin glycosyltransferase 1): implicated via orthology, IEA based on EXT1 (Hsa), Ext1 (Mmu), rib-1 (Cel)
- ext2 (exostosin glycosyltransferase 2): implicated via orthology, IEA based on Ext2 (Mmu), ext2 (Dre)

Further genes annotated to more specific terms (2):
- pth1r (parathyroid hormone 1 receptor)
- ptpn11 (protein tyrosine phosphatase, non-receptor type 11)

Identifier: DOID:206
Synonyms: Bessel-Hagen disease; diaphyseal aclasis; Familial Exostoses; Familial Exostosis; Hereditary Deforming Chondrodysplasia; Hereditary Deforming Chondrodysplasias
Parent terms: is a autosomal dominant disease; is a exostosis; is a Osteochondromatosis; is a Hereditary Neoplastic Syndromes
Child terms with annotated genes: chondrodysplasia Blomstrand type (1); metachondromatosis (1)
